Disease: methemoglobinemia, alpha type
Species: Homo sapiens
Database: GenCC gene-disease validity submissions
Identifier: MONDO:0020835

Genes (2):
- HBA2 (hemoglobin subunit alpha 2): limited (autosomal dominant, ClinGen) PMID:4521212 PMID:6644819
- HBA1 (hemoglobin subunit alpha 1): limited (autosomal dominant, ClinGen) PMID:6644819 PMID:10477710; strong (autosomal dominant, PanelApp Australia)
